Gene list: CAPAN1
Species: Homo sapiens
Database: Harmonizome dataset CCLE Cell Line Gene Mutation Profiles
Set type: cell line
Association: gene-cell line associations by mutation of gene in cell line
Measurement: gene mutation by hybrid capture sequencing

Genes (77):
- ADAM17 (ADAM metallopeptidase domain 17)
- ADAM28 (ADAM metallopeptidase domain 28)
- ADAMTS2 (ADAM metallopeptidase with thrombospondin type 1 motif 2)
- ADGRG4 (adhesion G protein-coupled receptor G4)
- AKAP12 (A-kinase anchoring protein 12)
- AKAP9 (A-kinase anchoring protein 9)
- ALPK2 (alpha kinase 2)
- ATM (ATM serine/threonine kinase)
- B3GALT6 (beta-1,3-galactosyltransferase 6)
- BRSK2 (BR serine/threonine kinase 2)
- CDK13 (cyclin dependent kinase 13)
- CDK20 (cyclin dependent kinase 20)
- CEP43 (centrosomal protein 43)
- CHD1 (chromodomain helicase DNA binding protein 1)
- CHD9 (chromodomain helicase DNA binding protein 9)
- CLTCL1 (clathrin heavy chain like 1)
- CNTN1 (contactin 1)
- COQ8A (coenzyme Q8A)
- CREB3L2 (cAMP responsive element binding protein 3 like 2)
- CYP24A1 (cytochrome P450 family 24 subfamily A member 1)
- DNAH8 (dynein axonemal heavy chain 8)
- EP300 (EP300 lysine acetyltransferase)
- EPHA6 (EPH receptor A6)
- EPHB2 (EPH receptor B2)
- FANCA (FA complementation group A)
- FLI1 (Fli-1 proto-oncogene, ETS transcription factor)
- FMN2 (formin 2)
- FN1 (fibronectin 1)
- GRIA3 (glutamate ionotropic receptor AMPA type subunit 3)
- GUCY2C (guanylate cyclase 2C)
- HRAS (HRas proto-oncogene, GTPase)
- IKZF1 (IKAROS family zinc finger 1)
- ILK (integrin linked kinase)
- KLK7 (kallikrein related peptidase 7)
- KRAS (KRas proto-oncogene, GTPase)
- LRP2 (LDL receptor related protein 2)
- MAF (MAF bZIP transcription factor)
- MAML3 (mastermind like transcriptional coactivator 3)
- MAP2K4 (mitogen-activated protein kinase kinase 4)
- MAP3K1 (mitogen-activated protein kinase kinase kinase 1)
- MAP3K14 (mitogen-activated protein kinase kinase kinase 14)
- MAPKAPK3 (MAPK activated protein kinase 3)
- MAPKBP1 (mitogen-activated protein kinase binding protein 1)
- MERTK (MER proto-oncogene, tyrosine kinase)
- MTUS2 (microtubule associated scaffold protein 2)
- MYO18B (myosin XVIIIB)
- NCAM1 (neural cell adhesion molecule 1)
- NCOA3 (nuclear receptor coactivator 3)
- NEK3 (NIMA related kinase 3)
- NFIA (nuclear factor I A)
- NPR1 (natriuretic peptide receptor 1)
- NR1H2 (nuclear receptor subfamily 1 group H member 2)
- NUAK2 (NUAK family kinase 2)
- P4HB (prolyl 4-hydroxylase subunit beta)
- PAX3 (paired box 3)
- PCM1 (pericentriolar material 1)
- PIK3CG (phosphatidylinositol-4,5-bisphosphate 3-kinase catalytic subunit gamma)
- PMS1 (PMS1 homolog 1, mismatch repair system component)
- PRKDC (protein kinase, DNA-activated, catalytic subunit)
- PRKG1 (protein kinase cGMP-dependent 1)
- PTK6 (protein tyrosine kinase 6)
- RECQL4 (RecQ like helicase 4)
- RPS6KL1 (ribosomal protein S6 kinase like 1)
- SMAD4 (SMAD family member 4)
- SRPK1 (SRSF protein kinase 1)
- STIL (STIL centriolar assembly protein)
- STK10 (serine/threonine kinase 10)
- STK31 (serine/threonine kinase 31)
- TP53 (tumor protein p53)
- TP63 (tumor protein p63)
- TP73 (tumor protein p73)
- TRADD (TNFRSF1A associated via death domain)
- TRAF6 (TNF receptor associated factor 6)
- TRPM6 (transient receptor potential cation channel subfamily M member 6)
- TRPS1 (transcriptional repressor GATA binding 1)
- TTN (titin)
- VEGFC (vascular endothelial growth factor C)
